GO term: spindle microtubule
Species: Candidozyma auris
Database: Gene Ontology annotations
Description: Any microtubule that is part of a mitotic or meiotic spindle; anchored at one spindle pole.
Identifier: GO:0005876
Parent terms: is a microtubule; part of spindle
Child terms with annotated genes: astral microtubule (4); polar microtubule (1); mitotic spindle microtubule (3)
Aspect: cellular component
Evidence codes: IEA electronic annotation

Genes annotated directly: located in, IEA (7):
- B9J08_000621
- B9J08_000984
- B9J08_002720
- B9J08_003245
- B9J08_004499
- CJI97_000623
- CJI97_002773

Further genes annotated to more specific terms (6):
- B9J08_004970
- B9J08_003034
- B9J08_002403
- B9J08_003387
- B9J08_005136
- B9J08_000970
